# ribonucleoprotein complex assembly

Organism: Mus musculus
Source: miEAA, miRPathDB GO Biological process mature

microRNAs (6):
- mmu-miR-874-3p
- mmu-miR-331-5p
- mmu-miR-100-3p
- mmu-miR-196a-5p
- mmu-miR-196b-5p
- mmu-miR-7085-3p
